Organism: Homo sapiens
Source: Enrichr library Jensen COMPARTMENTS
Set type: proteins located in a subcellular compartment
Resource: http://compartments.jensenlab.org/

Genes (29):
- CAMKMT (calmodulin-lysine N-methyltransferase)
- CDK5 (cyclin dependent kinase 5)
- CDK5RAP2 (CDK5 regulatory subunit associated protein 2)
- CSNK2A1 (casein kinase 2 alpha 1)
- DDX52 (DExD-box helicase 52)
- EEF1A1 (eukaryotic translation elongation factor 1 alpha 1)
- EEF1A2 (eukaryotic translation elongation factor 1 alpha 2)
- EEF1B2 (eukaryotic translation elongation factor 1 beta 2)
- ERC2 (ELKS/RAB6-interacting/CAST family member 2)
- FOLH1 (folate hydrolase 1)
- GLI3 (GLI family zinc finger 3)
- HBS1L (HBS1 like translational GTPase)
- MTO1 (mitochondrial tRNA translation optimization 1)
- MZT1 (mitotic spindle organizing protein 1)
- NEDD1 (NEDD1 gamma-tubulin ring complex targeting factor)
- PCNT (pericentrin)
- PDE4DIP (phosphodiesterase 4D interacting protein)
- PLP1 (proteolipid protein 1)
- PPIG (peptidylprolyl isomerase G)
- RPL30 (ribosomal protein L30)
- SKP1 (S-phase kinase associated protein 1)
- SOX9 (SRY-box transcription factor 9)
- TACC3 (transforming acidic coiled-coil containing protein 3)
- TUBGCP2 (tubulin gamma complex component 2)
- TUBGCP3 (tubulin gamma complex component 3)
- TUBGCP4 (tubulin gamma complex component 4)
- TUBGCP5 (tubulin gamma complex component 5)
- TUBGCP6 (tubulin gamma complex component 6)
- UTP6 (UTP6 small subunit processome component)

Gene list: gamma-tubulin small complex
